# Effector T(Teff) cell, Blood, Relapsed/refractory acute lymphoblastic leukemia

Organism: Homo sapiens
Source: CellMarker 2.0
Tissue: Blood
Condition: Relapsed/refractory acute lymphoblastic leukemia

Marker genes (1):
- CD45RA: experiment (PMID 32894185)

Cell Ontology: CL:0000911
Papers: Efficacy and safety of CD19 CAR T constructed with a new anti-CD19 chimeric antigen receptor in relapsed or refractory acute lymphoblastic leukemia. Journal of hematology & oncology 2020 (PMID 32894185)
